Organism: Homo sapiens
Source: ChEA3 tissue library, breast
Content: genes co-expressed with the factor in samples of this tissue

Co-expressed genes (300):
CYCSP38, VN1R1, CENPC, TNFRSF4, CTC-543D15.1, BBIP1, SPOCK2, ZRANB1, RP11-2H8.4, AMZ2P1, RP11-267J23.1, EPC2, IFT88, RP11-330L19.2, RP1, CREBRF, TDRD3, AGGF1P1, MTR, LY9, RBM44, SBF1P1, BNIP3P38, RPL31P59, MARK3P3,
AHCYP8, HNRNPA1P73, PNPLA8, AC000374.1, RP11-434C1.6, RPL23AP30, XXBAC-B476C20.10, RP11-342M1.6, LYPD8, RP5-934G17.6, CYLC2, BTF3P5, DUTP1, MTND6P18, RPL21P66, SRSF10, MCTP2, THAP9, CSRNP2, MATR3, OR4Q3, RP11-490K7.1, ARIH1, PHF13, TNFSF14,
ADAM22, KRT18P32, RP11-713H12.2, CTD-2014B16.2, CTC-458A3.1, PPP2R5C, UBA52P7, CCNT1, RPL31P7, RP11-57C13.5, RP11-488L18.1, RP11-368J21.3, FTH1P4, ZNF84, LAX1, CLEC19A, MUC21, PPIAP16, RP11-458D21.5, PCNPP5, EIF5A2P1, IMPDH1P4, ELAC1, RP11-278L15.6, RAB5CP2,
RP3-468K18.7, NBPF11, MTCYBP3, ABHD13, ZNF564, RP5-884M20.4, RP11-382J24.2, DROSHA, TMEM191C, TMEM88, PTH2, CTB-179I1.1, RP11-423E7.1, RPL7AP2, OR2Z1, ZBP1, RP11-76H14.2, RP11-162A23.5, AP000889.1, PPIAP30, IGKV1D-43, CTLA4, ADAMTS20, RPL21P43, RP11-54I5.1,
RPL4P5, HNRNPKP2, AMY2A, AC009414.1, AD000671.6, OR5P1P, CTD-2182N23.1, AP000354.2, TRAV8-2, ACTMAP, RP11-390P2.2, RP11-478C6.6, RP11-613M5.2, CTR9, PRELID3BP7, RP11-339A7.1, HAUS3, LRRC47, ACY3, ARL6IP1P2, ZBTB43, ZNF234, ZZEF1, ZNF18, RPL31P63,
SLC22A9, EEF1A1P21, HNRNPA1P24, MYL6P5, RP5-1107A17.2, STK38, GPBP1, GXYLT1P6, RAB40B, FAM13B, AC073052.1, RP4-612C19.2, RP11-56B16.2, ZNF222, AC007325.3, AC023491.1, ZNF780B, PKD2L2, AC006335.11, SPATA21, RP11-369K16.1, GAPDHP27, RP11-92K2.2, TOGARAM1, CTC-487M23.8,
GNL1, CNTD1, PPHLN1, RP11-366I13.3, RPL21P33, UROC1, RP11-430A19.2, RGPD8, ZNF257, KLHL28, ZNF627, ZNF624, INTS4P2, DYNLT2, ZNF420, GVQW1, ZNF594, AC092881.1, ALG1, TUBAP1, INTS6, SP140, PTPN22, HSD17B8, GS1-383H3.6,
OR5BT1P, FAM216B, TAF1, RP11-203F10.6, ARFRP1, TRIM59, CTD-2576F9.1, EEF1A1P8, ZNF597, GOLGA6L17P, EEF1A1P22, FSD1L, ZNF254, CTB-50L17.2, IGHVII-28-2, EIF4BP3, USH1G, RIPOR1, S1PR4, TPTE2P2, CALML6, PRKXP1, RP11-193E15.4, EEF1A1P2, RP11-572M11.2,
EEF1A1P24, ZNF124, IFT22, SPATA2P1, SIGLEC14, GPR183, ZNF566, ZNF587B, FTH1P23, RBM5, ENPP7P5, RP11-183G22.1, IGLON5, APOL6, MYL6P3, AL365202.1, HNRNPA1P64, PBXIP1, GYS1, RBM12B, POU5F2, IL9RP3, RP3-412A9.12, KCNA6, ZNF451,
FDPSP3, ZNF268, RP11-693N9.2, ZNF823, PCGF1, ZNF252P, RP1-130L23.1, CCNT2, EEF1A1P1, GAPDHP41, CUL3, ZNF227, KCNJ10, GMCL1, FNIP1, RP11-295P9.2, DENND4A, DCAF16, RP11-118F2.2, RP4-742C19.12, TMEM161B, ZNF260, TOX, AC104634.3, TULP2,
AC145141.1, ATG101, RP11-548K12.2, ZNF845, RP11-777J24.1, FTH1P21, STYX, GLRA1, ALPK1, WDR5B, DTWD2, ZNF148, RP11-393I2.2, OGA, METTL14, HNRNPKP1, NGLY1, ADCY10, ZNF140, ARSF, DYDC2, ZNF563, ZNF30, ZNF761, ZNF24,
RDH8, DPY19L3, ZNF286A, FBXW12, EEF1A1P38, NSUN5P1, ZNF14, ZFYVE16, TATDN2P2, MEIOC, PTPN4, RP11-291L19.1, AC136616.2, KRR1, RALGAPA1, ZBTB1, BRWD1, RANBP2, ZNF267, TUT7, NKAIN3, ZFP62, EEF1A1P4, CENPL, ACSL6

Transcription factor: ZNF181 (zinc finger protein 181)
